Organism: Homo sapiens
Source: miEAA, miRBase Seed family mature

microRNAs (1):
hsa-miR-514a-5p

microRNA set: ACUCUGG
